Organism: Homo sapiens
Source: ChEA3 tissue library, cervix
Content: genes co-expressed with the factor in samples of this tissue

Co-expressed genes (300):
ZRANB2, PNISR, FUBP1, LUC7L3, SRSF11, SAGE1, NR2C1, PTAR1, RBM26, TCERG1, HNRNPDL, NKTR, RNPC3, DENND11, ARGLU1, ZDHHC23, PRKAA2, TLCD4-RWDD3, ZC3H11A, RP11-562I5.1, FBXO43, PAXBP1, ADAT2, NUFIP2, KITLG,
FBXO9, PNN, DCAF4L2, TEX15, SHOX2, PRP4K, ZFP62, EZH2, ZSCAN9, CCDC54, SNAP25, THOC1, MYSM1, RP11-266L9.3, RBAK, KHDC4, ACAD11, PHOSPHO2, ATP5F1AP10, SLC16A6P1, ARHGAP21, CPSF6, MAT2A, ZBTB33, ZGRF1,
ZNF589, CRYGS, KLHL31, RLIM, SH3GL2, ZBTB5, SLC5A3, ZNF749, FRG1GP, RP11-474D14.2, RAVER2, CDCA7, RP11-577H5.1, TRMT13, AC006130.4, MTX3, PRPF39, FNBP4, CAPRIN2, FBXO22, ZNF248, USP45, ASB14, ZFC3H1, PTCD3,
GGTA2P, RBM12B, NEU3, EFCAB7, ZNF207, RP11-192M23.1, MAGOH2P, TEX56P, ALG9, RP11-777F6.3, TRAF5, MRPS25, ZBTB26, METAP1D, CCAR1, DMXL1, ZNF831, ZNF449, RANBP3L, DDX17, SLC25A27, RP11-562I5.2, HOXD10, AMIGO1, SLF1,
FRG1FP, POLG2, HNRNPA1P16, RANBP6, ABCD3, RBM6, NBPF8, PRPF38B, TIA1, OR1F12P, DIO2, ZNF266, CCNYL2, RPL31P50, ZBED5, POTEF, RP11-536L3.4, AC013267.1, ZNF326, EPM2AIP1, USP32P3, UBE2G2, IGHVIII-44, FAM76B, TARBP1,
ZNF700, PKN2, YOD1, STOX2, PRKD3, PANK3, SETD6, PURA, YTHDC2, AP000866.1, C20orf202, RNF169, AHSA2P, TAS2R6P, SRSF1, ZXDB, GSTT2, LSM11, SPDYA, DGKE, CDYL2, PDE7A, CIAO1, SLC11A2, LPGAT1,
CTA-246H3.11, PLEKHA8, RBMXL1, CENPF, JRKL, RP11-568G11.4, CTAGE3P, SCML1, ANAPC5, CKMT1A, ZKSCAN8, LRP6, VCPIP1, FRA10AC1, RP11-175P13.3, MSANTD2, SUGP2, ZNF594, TAS2R5, TLCD4, THOC2, RP11-467H10.1, USP33, CMTM4, RCOR3,
CTC-360J11.4, ZNF121, SCO1, HNRNPH1, ZZZ3, WDR11, UBN2, CKMT1B, NTAN1P2, CEP290, NFE2L3P1, SEC61A2, TTC17, AC024937.6, ZNF678, IL17RB, MTF2, PDE4D, SKIC3, GNL3, GOLGA4, ZXDA, ZNF451, PDE8A, CFHR4,
PURB, MPHOSPH9, FHIP2A, U2SURP, CLHC1, VN1R81P, FAM185BP, SASS6, TTC14, RP11-573D15.1, SLC25A36, RP11-241F15.1, IGIP, TASOR, RHEBP1, SAGE4P, PTPN4, ZNF572, NDUFB4P6, TLL1, XRCC2, LUC7L2, NSMCE4A, PHF7, TUBE1,
SEC22C, ROCK2, SRGAP2C, BRWD1, ETAA1, PON2, CREBZF, ELK4, DCAF8, PHIP, MRE11, RIMBP3C, HNRNPU, OTUD3, PTPRM, TPD52L1, ZNF623, TPR, FASTKD1, DNM1L, RP3-405J10.5, TTC21B, NEMP1, CEP57, NEPNP,
FAM219B, CEP152, MTCO1P1, ZNF300, EXOC8, NANOGP6, PTPDC1, CYB5D1, CHML, MFSD8, RPS27P25, ACSBG2, RSAD1, PRKAB2, LETMD1, RP11-30H9.1, RP11-521C10.1, VPS54, CELF1, PTP4A2P1, MKLN1, CAPN7, ZNF621, RP11-480G7.2, SCML2,
ZBTB34, AC002310.10, PTCD2, SRSF2, ZNF680, AC006978.6, BCKDHB, TTC13, PAICSP5, KRIT1, TDRD3, ATP7B, PMS2, NDUFAF7, BCL2, ACKR4, FBXO3, EEF1AKMT2, ANKRD20A8P, RP11-304F15.5, GFOD1, AC007386.3, DDX42, WDR19, CRKL

Transcription factor: MTERF2 (mitochondrial transcription termination factor 2)
